Organism: Homo sapiens
Source: Enrichr library BioPlex 2017
Set type: proteins that physically interact with the named protein or belong to its complex
Resource: http://bioplex.hms.harvard.edu/

Genes (19):
AKR7A3 CDK5RAP3 CHRNA9 DPY19L3 GRAMD2B IYD MYO18A NOX5 PACC1 PLS1 RMND1 SRPRA SRPRB TLR5 TNFRSF10A TRIM26 UFC1 UFL1 UNC5CL

Set: DDRGK1
